regulation of hair cycle (GO:0042634)
Homo sapiens, miEAA, GO Annotations indirect mature

microRNAs (202):
hsa-miR-203a-3p hsa-miR-141-3p hsa-miR-1199-5p hsa-miR-6844 hsa-miR-519e-3p hsa-miR-302d-5p hsa-miR-1277-5p hsa-miR-483-3p hsa-miR-876-5p hsa-miR-4325 hsa-miR-4677-3p hsa-miR-6889-5p hsa-miR-4666b hsa-miR-34a-5p hsa-miR-548x-3p hsa-miR-548ah-3p hsa-miR-103a-3p hsa-miR-4479 hsa-miR-335-5p hsa-miR-4529-5p hsa-miR-614 hsa-miR-19b-3p hsa-miR-6793-3p hsa-miR-4494 hsa-miR-210-3p
hsa-miR-3913-5p hsa-miR-548bb-3p hsa-miR-124-3p hsa-miR-1228-3p hsa-miR-29a-3p hsa-miR-34a-3p hsa-miR-26b-5p hsa-miR-4635 hsa-miR-6715b-5p hsa-miR-484 hsa-miR-548am-3p hsa-miR-4706 hsa-miR-147a hsa-miR-664a-3p hsa-miR-4742-5p hsa-miR-10b-3p hsa-miR-28-3p hsa-miR-450a-2-3p hsa-miR-373-3p hsa-miR-4468 hsa-miR-27b-3p hsa-miR-5692b hsa-miR-3195 hsa-miR-515-3p hsa-miR-142-3p
hsa-miR-4749-5p hsa-miR-6875-3p hsa-miR-107 hsa-miR-450b-3p hsa-miR-5583-5p hsa-miR-4280 hsa-miR-21-5p hsa-miR-6776-3p hsa-miR-548a-3p hsa-miR-6884-3p hsa-miR-519e-5p hsa-miR-4303 hsa-miR-302b-3p hsa-miR-520c-3p hsa-miR-5089-5p hsa-miR-520b-3p hsa-miR-519d-3p hsa-miR-580-3p hsa-miR-95-5p hsa-miR-2113 hsa-miR-6777-5p hsa-miR-3674 hsa-miR-34c-3p hsa-miR-552-5p hsa-let-7a-5p
hsa-miR-3929 hsa-miR-106b-5p hsa-miR-4760-3p hsa-miR-302b-5p hsa-miR-182-5p hsa-miR-19a-3p hsa-miR-548az-3p hsa-miR-548f-3p hsa-miR-29b-3p hsa-miR-548e-3p hsa-miR-3122 hsa-miR-128-2-5p hsa-miR-302e hsa-miR-507 hsa-miR-372-3p hsa-miR-6782-3p hsa-miR-6165 hsa-miR-6505-3p hsa-miR-548aj-3p hsa-miR-6842-3p hsa-miR-1266-3p hsa-miR-17-5p hsa-miR-4478 hsa-miR-146b-3p hsa-miR-4323
hsa-miR-5692c hsa-miR-6506-5p hsa-miR-4514 hsa-miR-619-5p hsa-miR-6762-3p hsa-miR-520e-3p hsa-miR-4738-5p hsa-miR-3175 hsa-miR-3944-5p hsa-miR-18a-3p hsa-miR-5010-3p hsa-miR-769-3p hsa-miR-6728-5p hsa-miR-302d-3p hsa-miR-519c-3p hsa-miR-3074-3p hsa-miR-1976 hsa-miR-6513-5p hsa-miR-5572 hsa-miR-29c-3p hsa-miR-3936 hsa-miR-369-3p hsa-miR-4269 hsa-miR-6751-3p hsa-miR-548z
hsa-miR-4703-5p hsa-miR-494-3p hsa-miR-604 hsa-miR-421 hsa-miR-5692a hsa-miR-647 hsa-miR-1227-5p hsa-miR-548t-5p hsa-miR-2277-5p hsa-miR-3167 hsa-miR-7156-3p hsa-miR-557 hsa-miR-6840-3p hsa-miR-152-3p hsa-miR-548h-3p hsa-miR-548ac hsa-miR-33b-3p hsa-miR-3622a-5p hsa-miR-20b-5p hsa-miR-513a-5p hsa-miR-6845-5p hsa-miR-5582-3p hsa-miR-6807-5p hsa-miR-21-3p hsa-miR-122b-3p
hsa-miR-4260 hsa-let-7b-5p hsa-miR-548az-5p hsa-miR-20a-5p hsa-miR-6073 hsa-miR-6762-5p hsa-miR-6750-3p hsa-miR-548d-3p hsa-miR-1539 hsa-miR-5582-5p hsa-miR-4444 hsa-miR-93-5p hsa-miR-7703 hsa-miR-510-5p hsa-miR-520a-3p hsa-miR-1290 hsa-miR-302c-3p hsa-miR-450b-5p hsa-miR-4423-3p hsa-miR-519b-3p hsa-miR-519a-3p hsa-miR-5699-5p hsa-miR-4305 hsa-miR-27a-3p hsa-miR-520d-3p
hsa-miR-887-5p hsa-miR-515-5p hsa-miR-128-1-5p hsa-miR-450a-1-3p hsa-miR-548j-3p hsa-miR-5571-5p hsa-miR-3692-3p hsa-miR-3680-3p hsa-miR-548ar-3p hsa-miR-136-5p hsa-miR-6826-5p hsa-let-7c-3p hsa-miR-548ae-3p hsa-miR-3129-3p hsa-miR-5702 hsa-miR-548aq-3p hsa-miR-526b-5p hsa-miR-4692 hsa-miR-3942-5p hsa-miR-183-5p hsa-miR-129-5p hsa-miR-302a-3p hsa-miR-6818-5p hsa-miR-4524b-3p hsa-miR-5004-3p
hsa-miR-152-5p hsa-miR-30b-5p
